GO term: dinucleotide insertion or deletion binding
Species: Homo sapiens
Database: Gene Ontology annotations
Description: Binding to a double-stranded DNA region containing a dinucleotide insertion or deletion.
Identifier: GO:0032139
Parent terms: is a DNA insertion or deletion binding
Child terms with annotated genes: dinucleotide repeat insertion binding (2)
Aspect: molecular function
Evidence codes: IDA direct assay

Genes annotated directly (3):
- PCNA (proliferating cell nuclear antigen): enables, IDA PMID:11005803
- MSH2 (mutS homolog 2): contributes to, IDA PMID:8942985
- MSH3 (mutS homolog 3): contributes to, IDA PMID:8942985
